ZNF609 (zinc finger protein 609)
Homo sapiens, ChEA3 tissue library, liver

Content: genes co-expressed with the factor in samples of this tissue

Co-expressed genes (300):
YLPM1, KMT2D, EP300, SPEN, MTCL2, MED13L, NSD1, ARID1A, MECP2, NUFIP2, NF1, PROB1, HNRNPA1P14, BLTP2, ARID2, KAT6A, KAT6B, SETD2, IRX5, NSD3, SUPT6H, NCOA6, BPTF, BAZ2A, MED1,
SIN3A, RUNX1, TRRAP, SRCAP, PIK3R3, PRR12, BCL2, SLC25A39P1, VPS13D, ZNF107, PRRC2A, ALMS1, PRR14L, RABGAP1, MRTFB, ANKRD17, CREBBP, NIPBL, ERC1, KMT2C, RP11-317B17.4, TRPS1, ARID1B, CPLANE1, SIPA1L3,
TCF20, HTT, PEAK1, CHD8, KDM3B, KANSL1, LA16C-431H6.6, CBX5, CTD-2046J7.1, GRAMD4P8, WNK1, NOTCH2, CHD6, DROSHA, ITIH6, ZNF445, ZFYVE26, PDZD2, RALGAPB, RP11-124L9.2, IGF1R, TFAP2A, KMT2A, NEDD4, SMARCC1,
ELAPOR1, TBC1D8B, TP53BP1, SP1, POLR2A, ANKRD50, PRDM2, SPTLC2, CELSR2, WDFY3, DOCK1, PRRC2B, SMCR8, SRGAP1, TNRC18P1, ZMIZ1, KB-1562D12.2, NCOA3, RERE, MGA, TULP4, RFX7, AC012513.4, THSD4, NUP155,
LLNLR-304A6.2, ASH1L, ORC4, TET3, ARFGEF1, SCAF8, SYNE2, CDK12, RNF213, TBC1D9, ODF2L, DCAF16, PSMD10P1, LATS1, UBR5, PBX1, FOXK1, N4BP3, TANC2, EHMT1, GATA3, ARHGAP35, SYNGAP1, HUWE1, RASEF,
ZNF217, ZNF106, CNOT1, ZNF142, TMEM212, NUTM2B, POMK, PHF12, PKNOX2, DIDO1, FBXL20, PHF21B, ZMYM4, VPS13B, FRYL, MACROH2A1, CELSR1, HERC2, CHD4, CHD3, FAM241A, ATP9B, FTO, ZNF8, INPP5J,
MED13, LMX1B, SON, TLK2, SPG11, SETD5, ZNF236, MIPOL1, SMAD2, BOD1L1, GATAD2B, KIF13A, TLE3, KDM5B, CFAP54, PRLR, EPG5, PIP4K2B, CASZ1, ZNF621, MAML1, GPATCH2L, ZNF264, DYNC1H1, KDM2A,
DDX17, UBXN7, TMEM131, RBM28, ASTN2, NUP153, SFT2D2, SZT2, LRBA, SOCS7, ZNF431, RP11-497H16.5, ZFC3H1, YEATS2, ERBB4, GSK3B, NR2C2, POTEI, VPS13C, EXOC4, HEATR6, HIVEP3, KPNA5, PRR36, SSH2,
LCOR, DIP2B, ZNF407, GSG1, TRIO, TNKS, ZNF91, PCNX4, PHC3, CYB5R5, ZNF808, WDPCP, HCAR1, ASB3, FRK, GIT1, POU2F1, ANKRD52, RSKR, ATAD5, KIF1B, AKAP11, HIF1AN, FAM193A, REV3L,
LHX4, ASXL2, AHNAK, ZNF562, MACF1, KLF8, CAMSAP1, MED12, ZNF587, BLTP1, CEP97, USP34, RPAP2, ZNF43, TMEM63C, SLC4A8, PGR, MYB, OGA, TAOK1, TRIP12, INPP4B, RP11-823P9.3, SYCP2, CBL,
ATXN1L, PEX26, RLIM, CYSLTR1, UBR4, TASOR2, NUP214, CDKL5, LPP, AGO3, C4orf36, TCF12, BAZ1B, UBAP2L, POLR1A, C1QBPP2, SLC35E2B, NLK, ITPR1, SPECC1L, QSER1, GSE1, ANKHD1-EIF4EBP3, WASF2, ADNP,
HECTD4, WTIP, USP37, RP11-153M7.3, PROCA1, INO80, EMSY, GOLGB1, CHD2, AAK1, SPDYE16, FSIP2, BIRC6, DICER1, TMEM182, PUM1, HCFC1, CSPG4P12, TEAD2, SLC39A6, USP17L7, PTPRS, ZNF737, FXR1, BRWD3
